Organism: Arabidopsis thaliana
Source: AGRIS AtRegNet

Confirmed direct targets, PMID 25533953 (3):
4CL1 C4H HCT

Transcription factor: MYB86 (AT5G26660)
